microRNA: hsa-miR-4761-5p
Species: Homo sapiens
Database: DIANA-TarBase v9

Targets supported by HITS-CLIP (28):
LGMN, NF1, RALGAPA2, SOS2, CDK5RAP2, DCX, KMT2C, LTBP1, MATCAP1, RAPGEF2, ENSG00000259900, POGZ, DAD1, NISCH, EIF1B, TUG1, GNAO1, RNFT2, TMEM50A, ZNF280B, SF3B3, ZMYM3, CAMKV, COG8, BIRC6,
ENSG00000260371, ARHGAP21, SS18

Targets supported by qCLASH (1):
LIMS1
